GO0045618 positive regulation of keratinocyte differentiation
Rattus norvegicus, miEAA, miRWalk GO mature

microRNAs (1):
- rno-miR-34a-5p
